# detection of hot stimulus involved in thermoception

Organism: Drosophila melanogaster
Source: Gene Ontology annotations
Aspect: biological process
Evidence codes: IDA direct assay; IMP mutant phenotype

The series of events in which a hot stimulus is received and converted into a molecular signal as part of thermoception.

Genes annotated directly (2):
- TrpA1 (Transient receptor potential cation channel A1): involved in, IMP PMID:31735672; IDA PMID:37015924
- pain (painless): involved in, IMP PMID:25456135

Identifier: GO:0120168
Synonyms: sensory detection of heat stimulus during thermoception; sensory detection of hot stimulus during thermoception; sensory transduction of heat stimulus during thermoception; sensory transduction of hot stimulus during thermoception; thermoception, sensory detection of heat stimulus; thermoception, sensory detection of hot stimulus
Parent terms: is a detection of temperature stimulus involved in thermoception; part of sensory perception of hot stimulus
